Organism: Danio rerio
Source: Gene Ontology annotations
Aspect: biological process
Evidence codes: IBA biological aspect of ancestor

Genes annotated directly (1):
- dars2: involved in, IBA

GO term: aspartyl-tRNA aminoacylation
The process of coupling aspartate to aspartyl-tRNA, catalyzed by aspartyl-tRNA synthetase. The aspartyl-tRNA synthetase is a class-II synthetase. The activated amino acid is transferred to the 3'-OH group of an aspartic acid accetping tRNA.
Identifier: GO:0006422
Parent terms: is a tRNA aminoacylation for protein translation
